Stage IV Lung Cancer AJCC v7
Homo sapiens, DisGeNET, all sources

UMLS: C0855005
Class: Neoplastic Process

Score below 0.1, mostly text-mined (7):
- CDH1 (cadherin 1)
- CTLA4 (cytotoxic T-lymphocyte associated protein 4)
- EGFR (epidermal growth factor receptor)
- ERBB2 (erb-b2 receptor tyrosine kinase 2)
- IL2RA (interleukin 2 receptor subunit alpha)
- ISG20 (interferon stimulated exonuclease gene 20)
- CD274 (CD274 molecule)
